Organism: Homo sapiens
Source: miEAA, NPInter mature

microRNAs (47):
- hsa-miR-103a-2-5p
- hsa-miR-107
- hsa-miR-1236-3p
- hsa-miR-1276
- hsa-miR-1297
- hsa-miR-1305
- hsa-miR-1323
- hsa-miR-149-3p
- hsa-miR-154-3p
- hsa-miR-1915-3p
- hsa-miR-26a-2-3p
- hsa-miR-26b-3p
- hsa-miR-28-3p
- hsa-miR-29b-1-5p
- hsa-miR-300
- hsa-miR-3064-5p
- hsa-miR-3127-5p
- hsa-miR-3139
- hsa-miR-3140-3p
- hsa-miR-3142
- hsa-miR-328-3p
- hsa-miR-335-3p
- hsa-miR-362-3p
- hsa-miR-381-3p
- hsa-miR-4282
- hsa-miR-4287
- hsa-miR-4465
- hsa-miR-466
- hsa-miR-485-3p
- hsa-miR-487a-3p
- hsa-miR-498-5p
- hsa-miR-499a-3p
- hsa-miR-502-3p
- hsa-miR-520d-3p
- hsa-miR-524-3p
- hsa-miR-548o-3p
- hsa-miR-548u
- hsa-miR-619-3p
- hsa-miR-624-3p
- hsa-miR-630
- hsa-miR-6504-5p
- hsa-miR-7-2-3p
- hsa-miR-708-3p
- hsa-miR-760
- hsa-miR-875-3p
- hsa-miR-877-3p
- hsa-miR-92a-1-5p

microRNA set: TMEM184B
